# NAD+ biosynthetic process

Organism: Candida dubliniensis CD36
Source: Gene Ontology annotations
Aspect: biological process
Evidence codes: IEA electronic annotation

The chemical reactions and pathways resulting in the formation of nicotinamide adenine dinucleotide (NAD+), a coenzyme that interconverts with its reduced form, NADH, in many redox and catabolic reactions. NAD+ is derived from various sources including vitamin B3.

Genes annotated directly: acts upstream of or within, IEA (4):
- CD36_07360 (nicotinate-nucleotide diphosphorylase (carboxylating))
- CD36_08000 (kynureninase)
- CD36_12310 (nicotinamide-nucleotide adenylyltransferase)
- NPT1 (nicotinate phosphoribosyltransferase)

Identifier: GO:0009435
Synonyms: NAD (oxidized) biosynthesis; NAD (oxidized) biosynthetic process; NAD (reduced) biosynthesis; NAD (reduced) biosynthetic process; NAD anabolism; NAD biosynthesis
Parent terms: is a purine nucleotide biosynthetic process; is a nicotinamide nucleotide biosynthetic process; is a NAD+ metabolic process
